GO term: mitochondrial mRNA catabolic process
Species: Homo sapiens
Database: Gene Ontology annotations
Description: The chemical reactions and pathways resulting in the breakdown of mRNA transcribed from the mitochondrial genome and occurring in the mitochondrion.
Identifier: GO:0000958
Parent terms: is a mitochondrial RNA catabolic process; is a mRNA catabolic process
Child terms with annotated genes: mitochondrial mRNA surveillance (1)
Aspect: biological process
Evidence codes: IBA biological aspect of ancestor; IDA direct assay; IEA electronic annotation; IMP mutant phenotype

Genes annotated directly (3):
- SUPV3L1 (Suv3 like RNA helicase): involved in, IMP PMID:19864255; IMP PMID:22661577
- PDE12 (phosphodiesterase 12): involved in, IMP PMID:21245038; IMP PMID:21666256
- PNPT1 (polyribonucleotide nucleotidyltransferase 1): involved in, IDA PMID:20691904; IMP PMID:22661577; IBA; IEA
